Organism: Arabidopsis thaliana
Source: Gene Ontology annotations
Aspect: biological process
Evidence codes: EXP inferred from experiment; IBA biological aspect of ancestor; IDA direct assay; IEA electronic annotation; IEP expression pattern; IGI genetic interaction; IMP mutant phenotype; NAS non-traceable author statement; TAS traceable author statement

Genes annotated directly (363):
- 2-Cys Prx B: acts upstream of or within, IEP PMID:16923014
- AATP1: involved in, IEP PMID:21359673
- ABA3: acts upstream of or within, IMP PMID:11549764
- ABCG25: involved in, IEP PMID:22525244
- ABCG40: involved in, IEP PMID:22525244
- ABI1: acts upstream of or within, IMP PMID:12228349; IMP PMID:1834244
- ACBP1: acts upstream of or within, IMP PMID:20107029
- ACBP6: acts upstream of or within, IEP PMID:18621979
- ACR11: acts upstream of or within, IEP PMID:16923014
- ADA2A: acts upstream of or within, IMP PMID:18929690 | involved in, IEA
- ADC1: acts upstream of or within, IMP PMID:18701673 | involved in, IEA
- ADC2: acts upstream of or within, IMP PMID:18701673 | involved in, IEA
- ADH1: involved in, IEP PMID:11987307; IEP PMID:12231733; IEP PMID:8787023; IEP PMID:9611167
- AGL20: acts upstream of or within, IEP PMID:16507079
- AIP3: involved in, IEP PMID:28412546; IEP PMID:32396196; IMP PMID:32396196
- AKR4C8: acts upstream of or within, IEP PMID:19616008 | involved in, IEP PMID:19616008
- ALDH5F1: involved in, IEP PMID:17461790
- ANN5: acts upstream of or within, IEP PMID:16531057 | involved in, IBA; IEA
- ANN6 (annexin 6): acts upstream of or within, IEP PMID:16531057 | involved in, IBA; IEA
- ANNAT1: acts upstream of or within, IEP PMID:16531057 | involved in, IBA; IEA
- ANNAT2: acts upstream of or within, IEP PMID:16531057 | involved in, IBA; IEA
- ANNAT3: acts upstream of or within, IEP PMID:16531057 | involved in, IBA; IEA
- ANNAT4: acts upstream of or within, IEP PMID:16531057 | involved in, IBA; IEA
- ANNAT7: acts upstream of or within, IEP PMID:16531057 | involved in, IBA; IEA
- ANNAT8: acts upstream of or within, IEP PMID:16531057 | involved in, IBA; IEA
- AOC2: acts upstream of or within, IEP PMID:16923014
- AOR: acts upstream of or within, IEP PMID:16923014
- AOX1A (alternative oxidase 1A): acts upstream of or within, IMP PMID:16299170
- ARCK1: acts upstream of or within, IEP PMID:22225700
- ASP5: acts upstream of or within, IEP PMID:16923014
- AT1G05140: acts upstream of or within, IMP PMID:27138552
- AT1G12080: acts upstream of positive effect, IEP PMID:17145720
- AT1G16670: acts upstream of or within, IMP PMID:28344081
- AT1G18740: involved in, IEP PMID:31297122
- AT1G22190: acts upstream of or within, IEP PMID:21509693
- AT1G22470: involved in, IEP PMID:33281837
- AT1G22882: acts upstream of or within, IEP PMID:31001913
- AT1G22885: involved in, IEP PMID:31001913
- AT1G22890: acts upstream of or within, IEP PMID:31001913 | involved in, IEP PMID:31001913
- AT1G27461: acts upstream of or within, IMP
- AT1G35210 (uncharacterized protein): involved in, IEP PMID:33281837
- AT1G45231 (S-adenosyl-L-methionine-dependent methyltransferases superfamily protein): acts upstream of or within, IMP PMID:28495891
- AT1G49230 (RING/U-box superfamily protein): acts upstream of or within, IMP PMID:23831064
- AT1G51670: involved in, IEP PMID:20622450
- AT1G63250 (DEA(D/H)-box RNA helicase family protein): involved in, IEP PMID:39599336
- AT1G65500: acts upstream of or within, IEP PMID:31001913 | involved in, IEP PMID:31001913
- AT1G67280: acts upstream of or within, IEP PMID:16923014
- AT1G70200: acts upstream of or within, IMP PMID:27138552
- AT1G71730: involved in, IEP PMID:17151888
- AT1G72240: involved in, IEP PMID:33281837
- AT1G77030: involved in, IEP PMID:39599336
- AT2G03740: involved in, IDA PMID:32316452
- AT2G27710: acts upstream of or within, IEP PMID:16574749
- AT2G28200: involved in, IEP PMID:38801743
- AT2G35040: acts upstream of or within, IEP PMID:16923014
- AT2G37220: acts upstream of or within, IEP PMID:16574749; IEP PMID:16923014 | involved in, IEA
- AT2G37230: acts upstream of or within, IMP PMID:27138552
- AT2G42560: involved in, IDA PMID:32316452
- AT3G08920: acts upstream of or within, IMP PMID:27138552
- AT3G11630: acts upstream of or within, IEP PMID:16923014
- AT3G15670: involved in, IDA PMID:32316452
- AT3G16840 (P-loop containing nucleoside triphosphate hydrolases superfamily protein): involved in, IEP PMID:39599336
- AT3G17020: acts upstream of or within, IEP PMID:14535880
- AT3G20930: acts upstream of or within, IMP PMID:27138552
- AT3G21300: acts upstream of or within, IMP PMID:27138552
- AT3G22690: acts upstream of or within, IMP PMID:27138552
- AT3G46430: involved in, IEP PMID:18338219; IMP PMID:18338219; IDA PMID:23096681
- AT3G53600: involved in, IEP PMID:28586434
- AT3G53990: acts upstream of or within, IEP PMID:14535880
- AT3G56200: involved in, IEP PMID:35377091
- AT3G59370: acts upstream of positive effect, IEP PMID:17145720
- AT4G04650 (RNA-directed DNA polymerase (reverse transcriptase)-related family protein): acts upstream of or within, IEP PMID:16923014
- AT4G07390: involved in, IEP PMID:40890401
- AT4G10030 (alpha/beta-Hydrolases superfamily protein): acts upstream of or within, IMP PMID:27138552
- AT4G16150: involved in, IMP PMID:28351986
- AT4G19330: involved in, IMP PMID:15967779
- AT4G20350: involved in, IEP PMID:32933187; IMP PMID:32933187
- AT4G29760: involved in, IEP PMID:20622450
- AT4G31690: acts upstream of or within, IMP PMID:27138552
- AT4G33980: acts upstream of or within, IMP PMID:27837007 | involved in, IEP PMID:12172015; IEP PMID:16121258; IMP PMID:27837007; IEA
- AT4G34150: acts upstream of or within, IEP PMID:14535880
- AT4G35985: involved in, IEP PMID:24260266
- AT4G35987: involved in, IMP PMID:24285794
- AT4G38840 (SAUR-like auxin-responsive protein family): acts upstream of or within, IEP PMID:16214899
- AT5G01675: acts upstream of or within, IEP PMID:20010688
- AT5G05220 (uncharacterized protein): involved in, IEP PMID:39599336
- AT5G17040: involved in, IEP PMID:39599336
- AT5G18040: involved in, IEP PMID:20622450
- AT5G36925: involved in, IEP PMID:25593351
- AT5G38820: involved in, IEP PMID:35377091
- AT5G52370: acts upstream of or within, IMP PMID:27138552
- AT5G59613: involved in, IDA PMID:23096681
- AT5G64220 (Calmodulin-binding transcription activator protein with CG-1 and Ankyrin domain): acts upstream of or within, IMP PMID:23581962 | involved in, IEA
- AT5G65300: involved in, IEP PMID:33281837
- atpA: acts upstream of or within, IEP PMID:16923014
- atpB: acts upstream of or within, IEP PMID:16923014
- ATPD: acts upstream of or within, IEP PMID:16923014
- ATPMEPCRB (Plant invertase/pectin methylesterase inhibitor superfamily): acts upstream of or within, IEP PMID:21819976
- ATRZ-1A: acts upstream of or within, IMP PMID:15941401
- AtRZ-1b: acts upstream of or within, IEP PMID:20850334
- AtRZ-1c: acts upstream of or within, IEP PMID:20850334
- BAG4: acts upstream of or within, IEP PMID:16636050
- BAP1: acts upstream of or within, IEP PMID:17018034
- BBX28: involved in, IEP PMID:38801743
- BBX29: acts upstream of or within, IEP PMID:19566593
- BGL2 (beta-1,3-glucanase 2): acts upstream of or within, IEP PMID:16574749
- BSK5: involved in, IMP PMID:22982312
- BT2: involved in, IEP PMID:19525324
- BT3: involved in, IEP PMID:15316289
- BT5: involved in, IEP PMID:15316289
- bZIP48: involved in, IEP PMID:41718707
- CA1: acts upstream of or within, IEP PMID:16923014
- CAT2: acts upstream of or within, IEP PMID:16923014; IEP PMID:18230142
- CAT3: acts upstream of or within, IEP PMID:18230142
- CBF1 (C-repeat/DRE binding factor 1): acts upstream of or within, IEP PMID:16258011; IMP PMID:9023378; TAS PMID:9707537; TAS PMID:9735350
- CBF2: acts upstream of or within, IEP PMID:16258011; TAS PMID:9735350; IEP PMID:9952441
- CBL1 (calcineurin B-like protein 1): acts upstream of or within, IEP PMID:12897256; IEP PMID:21600398
- CCA1: acts upstream of or within, IGI with LHY PMID:21471455
- CCR1: acts upstream of or within, IEP PMID:7513083 | involved in, IEP PMID:16207746; IEA
- CCR2: acts upstream of or within, IEP PMID:7513083
- CDC2 (cell division control 2): acts upstream of or within, IEP PMID:8570631
- CEJ1: acts upstream of or within, IEP PMID:19618250
- CER3: involved in, IEP PMID:41718707
- CHIA: acts upstream of or within, IEP PMID:19420714
- ChlAKR: acts upstream of or within, IEP PMID:19616008 | involved in, IEP PMID:19616008
- CHY1: acts upstream of or within, IMP PMID:19529827
- CIPK7: acts upstream of or within, IEP PMID:21600398
- CIPK9: acts upstream of or within, IEP PMID:17486125
- COR15A: acts upstream of or within, IEP PMID:16258011; IEP PMID:19563440 | involved in, IEP PMID:12148528; IEP PMID:16668917; IEP PMID:17384167; IGI with CCA1 PMID:21471455; 2 more
- COR15B: involved in, IEP PMID:12481097
- COR27: acts upstream of or within, IEP PMID:19566593; IMP PMID:27837007 | involved in, IEA
- COR47: acts upstream of or within, IEP PMID:16258011; IEP PMID:9668134 | involved in, IEA
- CP29: acts upstream of or within, IMP PMID:27138552 | involved in, IEA
- CPL5: involved in, IEP PMID:21231936
- CPN20: acts upstream of or within, IEP PMID:14535880
- CPN60B: acts upstream of or within, IEP PMID:16923014
- cPT5: acts upstream of or within, IEP PMID:22883514 | involved in, IBA
- CRB: acts upstream of or within, IEP PMID:16923014
- CRCK1: involved in, IEP PMID:15292241
- CRLK1: acts upstream of or within, IEP PMID:20026608 | involved in, IDA PMID:23857079
- CSDP1: involved in, IEP PMID:12529510; IEP PMID:17169986; IEA
- CSLD2: acts upstream of or within, IEP PMID:18768911 | involved in, IEA
- CSLD3: acts upstream of or within, IEP PMID:18768911 | involved in, IEA
- CSP3: acts upstream of or within, IMP PMID:19556243 | involved in, IEP PMID:12529510
- CT-BMY: acts upstream of or within, IEP PMID:16258011; IEP PMID:19502356
- CYSA: acts upstream of or within, IMP PMID:18523728 | involved in, IEA
- CYSB: acts upstream of or within, IMP PMID:18523728 | involved in, IEA
- CZF1: acts upstream of or within, IEP PMID:16258011
- DAG2: acts upstream of or within, IMP PMID:12084825
- DAR4: acts upstream of or within, IMP PMID:20444230
- DGK2: acts upstream of or within, TAS PMID:14665624
- DI21 (drought-induced 21): involved in, IEP PMID:15165189; IEP PMID:16463051
- DIN10: acts upstream of or within, IEP PMID:19502356
- DREB1A: acts upstream of or within, IMP PMID:10096298; IDA PMID:12164808; IEP PMID:16258011; TAS PMID:9735350
- EARLI1: acts upstream of or within, IMP PMID:21556912
- EDS16: acts upstream of or within, IMP PMID:23581962
- EICBP.B: acts upstream of or within, IMP PMID:23581962 | involved in, IEA
- ELF3: acts upstream of or within, IEP PMID:10571046
- ELIP1: acts upstream of or within, IEP PMID:16258011
- emb1220: acts upstream of or within, IMP PMID:25684655
- EMB1923: acts upstream of or within, IMP PMID:27138552
- EMB2770: acts upstream of or within, IMP PMID:16751345
- EMB3113: acts upstream of or within, IMP PMID:27006483
- ERD10: acts upstream of or within, IEP PMID:14535880; IEP PMID:16574749; IDA PMID:18761701; IEP PMID:7579189 | involved in, EXP PMID:20054552; IEA
- ERD14: acts upstream of or within, IEP PMID:11292073 | involved in, IEA
- ERD6: involved in, IDA PMID:9545564
- ERD7: acts upstream of or within, IEP PMID:12785063
- ERF5: acts upstream of or within, IEP PMID:14630965
- ESK1: acts upstream of or within, IMP PMID:9636231
- FAD7: acts upstream of or within, IMP PMID:12232227
- FBH1: involved in, IEP PMID:25246594
- FBP7: acts upstream of or within, IMP PMID:17240087
- FER1: acts upstream of or within, IEP PMID:14535880
- FIB: acts upstream of or within, IEP PMID:16923014
- FIE: acts upstream of or within, IEP PMID:16983073
- GAPA: acts upstream of or within, IEP PMID:16923014
- GAPB: acts upstream of or within, IEP PMID:16923014
- GI: acts upstream of or within, IMP PMID:16231185
- GLYI4: involved in, IEP PMID:21213008
- GolS1: acts upstream of or within, IMP PMID:18502973
- GolS2: acts upstream of or within, IMP PMID:18502973
- GolS3: acts upstream of or within, IEP PMID:19502356 | involved in, IEP PMID:11846875; IEP PMID:39599336
- GORK: acts upstream of or within, IEP PMID:14596925
- GR-RBP1 (miscRNA): involved in, IEP PMID:16207746
- GR-RBP2: acts upstream of or within, IEP PMID:11972043; IMP PMID:17376161 | involved in, IEP PMID:11972043; IEP PMID:16207746; IEA
- GR-RBP3: involved in, IEP PMID:16207746
- GRF1: acts upstream of or within, IEP PMID:32060178
- GRF3: acts upstream of or within, IEP PMID:32060178 | involved in, IEP PMID:25122152
- GRF5: acts upstream of or within, IEP PMID:32060178
- GRF6: acts upstream of or within, IGI with GRF8 PMID:28344081
- GRF8: acts upstream of or within, IGI with GRF6 PMID:28344081
- GRP2: acts upstream of or within, IEP PMID:17963727 | involved in, IEP PMID:12529510; IEP PMID:17169986; IEA
- GRP2B: involved in, IEP PMID:12529510; IEA
- GRP4: acts upstream of or within, IEP PMID:11972043 | involved in, IEP PMID:16207746; IEP PMID:17169986; IEA
- GRP7: involved in, IEP PMID:16207746; IEA
- GSTF2: acts upstream of or within, IEP PMID:14535880
- GSTF8 (glutathione S-transferase phi 8): acts upstream of or within, IEP PMID:16923014
- GSTU26: acts upstream of or within, IEP PMID:16538523
- HAP6: acts upstream of or within, IEP PMID:14535880
- HCEF1: acts upstream of or within, IEP PMID:16923014
- HCF106: acts upstream of or within, IMP PMID:27138552
- HD2C: acts upstream of or within, IEP PMID:32732349
- HK3: acts upstream of or within, IEP PMID:18077346
- HKL1: acts upstream of or within, IEP PMID:17234224
- HKL3: acts upstream of or within, IEP PMID:17234224
- HOS1: acts upstream of or within, IMP PMID:12171651; IMP PMID:16702557 | involved in, IEP PMID:22960247; IMP PMID:22960247
- HOS15 (WD-40 repeat family protein): acts upstream of or within, IMP PMID:18356294; IMP PMID:32732349
- HVA22A: acts upstream of or within, IEP PMID:12081371
- HVA22D: acts upstream of or within, IEP PMID:12081371; IEP PMID:16258011
- HVA22E: acts upstream of or within, IEP PMID:12081371
- HY5: involved in, IEP PMID:28412546
- ICE1: acts upstream of or within, IEP PMID:12672693
- iPGAM1: acts upstream of or within, IEP PMID:16574749
- iqd21: involved in, IMP PMID:18088305
- JAZ4 (jasmonate-zim-domain protein 4): acts upstream of or within, IMP PMID:23933884
- KCS1: acts upstream of or within, IEP PMID:18465198 | involved in, IEP PMID:41718707
- KCS10: acts upstream of or within, IEP PMID:18465198
- KCS11: acts upstream of or within, IEP PMID:18465198
- KCS19: acts upstream of or within, IEP PMID:18465198
- KCS2: involved in, IEP PMID:41718707
- KCS20: acts upstream of or within, IEP PMID:18465198
- KCS3: acts upstream of or within, IEP PMID:18465198
- KCS5: acts upstream of or within, IEP PMID:18465198
- KCS6: acts upstream of or within, IEP PMID:18465198 | involved in, IEP PMID:41718707
- KCS9: acts upstream of or within, IEP PMID:18465198
- KIN1: acts upstream of or within, IEP PMID:16258011
- LCBK2: acts upstream of or within, IMP PMID:22236066
- LEA4-5: acts upstream of or within, IDA PMID:18761701
- LEA7: involved in, IDA PMID:32316452
- LHCA1: involved in, IEP PMID:15356385
- LHCA2: involved in, IEP PMID:15356385
- LHCA3: involved in, IEP PMID:15356385
- LHCA4: involved in, IEP PMID:15356385
- Lhca5: involved in, IEP PMID:15356385
- LHCB2.1: involved in, IEP PMID:23598180
- LHCB2.2: involved in, IEP PMID:23598180
- LHCB2.3: involved in, IEP PMID:23598180
- LHY: acts upstream of or within, IGI with CCA1 PMID:21471455
- LIG6: involved in, IMP PMID:20584150
- LOS1: acts upstream of or within, IMP PMID:12032361 | involved in, IMP PMID:9401119
- LOS2: acts upstream of or within, IMP PMID:12032082
- LOS4: acts upstream of or within, IMP PMID:12165572; IMP PMID:15598798
- LTI30: acts upstream of or within, IEP PMID:11292073 | involved in, IEA
- LTI65: acts upstream of or within, IEP PMID:8448363
- LTI78 (low-temperature-responsive protein 78 (LTI78) / desiccation-responsive protein 29A (RD29A)): acts upstream of or within, IEP PMID:16258011; IEP PMID:8448363 | involved in, IEP PMID:12694590; IEP PMID:17227550; IEP PMID:19470100; IEP PMID:21374086; 2 more
- MAP18: acts upstream of or within, IEP PMID:20061304
- MAPKKK20: acts upstream of or within, IEP PMID:21969089
- MDAR6: acts upstream of or within, IEP PMID:16923014
- MDH: acts upstream of or within, IEP PMID:16923014
- MEKK1: acts upstream of or within, IEP PMID:8570631 | involved in, IDA PMID:23857079
- MKK2: acts upstream of or within, IDA PMID:15225555; IMP PMID:15225555 | involved in, IDA PMID:23857079
- mMDH1 (Lactate/malate dehydrogenase family protein): acts upstream of or within, IEP PMID:14535880
- MPK3: acts upstream of or within, IEP PMID:8570631
- MPK4: acts upstream of or within, IDA PMID:15225555
- MPK6: acts upstream of or within, IDA PMID:15225555
- MTO3: acts upstream of or within, IEP PMID:16574749
- MYB107: involved in, IEP PMID:39918953
- MYB14: involved in, IEP PMID:24415840
- MYB15: involved in, IDA PMID:17015446
- MYB60: involved in, IEP PMID:9839469
- MYB9 (myb domain protein 9): involved in, IEP PMID:39918953
- MYB96: involved in, IMP PMID:25912720
- MYBC1: acts upstream of or within, IMP PMID:20331973
- NDL2: acts upstream of or within, IDA PMID:31554237
- NDL3: acts upstream of or within, IDA PMID:31554237
- NPX1: involved in, IEP PMID:19759343
- NRP1: acts upstream of or within, IEP PMID:20016941
- NSI: involved in, IMP PMID:27047496
- OEP16-1: acts upstream of or within, IEP PMID:16709189
- PCAP1: acts upstream of or within, IEP PMID:14535880
- PDF2: involved in, IEP PMID:28412546; IEA
- PFC1: acts upstream of or within, IMP PMID:9596631
- PFD1: involved in, IEP PMID:28412546; IEA
- PFD3: involved in, IEP PMID:28412546; IEA
- PFD5: involved in, IEP PMID:28412546; IEA
- PFD6 (prefoldin 6): involved in, IEP PMID:28412546; IEA
- PGK1: acts upstream of or within, IEP PMID:16923014
- PGM: acts upstream of or within, IEP PMID:16923014
- PHYA: involved in, IEP PMID:23708772
- PHYB: acts upstream of or within, IMP PMID:12148528 | involved in, IMP PMID:36401805
- PIF3: involved in, IEP PMID:23708772
- PIF4 (phytochrome interacting factor 4): involved in, IEP PMID:23708772
- PIL5: involved in, IEP PMID:23708772
- PIL6: involved in, IEP PMID:23708772
- PK1: acts upstream of or within, IEP PMID:7828736 | involved in, IEA
- PLAT1: involved in, IMP PMID:25396746
- PLC1: acts upstream of or within, IEP PMID:7732004
- PLDDELTA: acts upstream of or within, IEP PMID:14535880; IMP PMID:15004566
- PMH1: acts upstream of or within, IEP PMID:18725370
- PMH2: acts upstream of or within, IEP PMID:19960362
- PP2CA: acts upstream of or within, IEP PMID:16214899
- PQL3: acts upstream of or within, IMP PMID:27138552
- PRK: acts upstream of or within, IEP PMID:16923014
- PSRP2: involved in, IEP PMID:24220572; IMP PMID:24220572
- RAD23D: acts upstream of or within, IEP PMID:14535880
- RAP2.1: acts upstream of or within, IMP PMID:20230648
- RAP2.4: acts upstream of or within, IEP PMID:21509693
- RAP2.6: acts upstream of or within, IEP PMID:20193749
- RBCS1A: acts upstream of or within, IEP PMID:14535880
- RbcX1: acts upstream of or within, IEP PMID:21922322
- RBE: acts upstream of or within, IEP PMID:8443352
- RBP31: acts upstream of or within, IMP PMID:27138552
- RCA: acts upstream of or within, IEP PMID:16923014
- RCI2A: acts upstream of or within, TAS PMID:9342870
- RCI2B: acts upstream of or within, IMP PMID:9342870
- RCI3: acts upstream of or within, IEP PMID:12366797
- RD20: acts upstream of or within, IEP PMID:19467604
- RGA1: involved in, IDA PMID:28412546
- RHL41: acts upstream of or within, IEP PMID:15634197
- RPE: acts upstream of or within, IEP PMID:16923014
- RPK1: involved in, IEP PMID:9112773; IEA
- RPK2: involved in, IEP PMID:17419837; IEA
- RPL23AA: acts upstream of or within, IEP PMID:18566829
- RPL23AB: acts upstream of or within, IEP PMID:18566829
- RTV1: involved in, IEP PMID:22232549; IEA
- S6K2: acts upstream of or within, IEP PMID:7828736; IEP PMID:8570631 | involved in, IEA
- SAC9: acts upstream of or within, NAS PMID:15923324
- SAG21: acts upstream of or within, IEP PMID:11158529; IEP PMID:16258011 | involved in, IEP PMID:18808718; IEP PMID:21736589
- SAL1: acts upstream of or within, IMP PMID:10097388
- SAR1: involved in, IMP PMID:17030626
- SFR2: acts upstream of or within, IMP PMID:27233750 | involved in, IMP PMID:15258268
- SHM1: acts upstream of or within, IEP PMID:16923014
- SIC (hydroxyproline-rich glycoprotein family protein): acts upstream of or within, IMP PMID:23071326
- SIR: acts upstream of or within, IEP PMID:16923014
- SKIP4: acts upstream of or within, IEP PMID:16258011
- SPL9: involved in, IEP PMID:35109794
- SPT: acts upstream of or within, IMP PMID:16303558
- SR1: acts upstream of or within, IMP PMID:23581962 | involved in, IMP PMID:19270186; IMP PMID:28351986; IEP PMID:25058458; IEA
- STRS2: acts upstream of or within, IEP PMID:18725370
- STZ: acts upstream of or within, IEP PMID:15333755
- SUS1: acts upstream of or within, IEP PMID:10567234 | involved in, IEP PMID:14739263; IEP PMID:8220487
- SVR3: involved in, IMP PMID:21187014
- SWEET16: involved in, IEP PMID:24028846
- SYTA: acts upstream of or within, IMP PMID:19088329
- TAG1: acts upstream of or within, IMP PMID:12114588
- TAP46: acts upstream of or within, IEP PMID:10517853
- TCH2: acts upstream of or within, IEP PMID:16113225
- TCH4: acts upstream of or within, IEP PMID:16214899; IEP PMID:8756505
- THI1: acts upstream of or within, IEP PMID:16923014
- THM1: acts upstream of or within, IEP PMID:16923014
- TIL: acts upstream of or within, IEP PMID:14535880
- TK1b: acts upstream of or within, IMP PMID:27138552
- TMT1: involved in, IEP PMID:17158605
- TMT2: involved in, IEP PMID:17158605
- TRX3: involved in, IMP PMID:30250280
- TRX5: involved in, IMP PMID:30250280
- TUB6: acts upstream of or within, IEP PMID:12231943
- TUF: acts upstream of or within, IEP PMID:14535880
- UGT78D3: involved in, IEP PMID:39599336
- UNE15: involved in, IDA PMID:32316452; IBA
- VDAC3: acts upstream of or within, IMP PMID:21406623
- VEL1: involved in, IEP PMID:17114575
- VEL2: involved in, IEP PMID:17114575
- VIN3: acts upstream of or within, IEP PMID:16983073 | involved in, IEP PMID:17114575
- VRN2: acts upstream of or within, IEP PMID:16983073
- VRN5: involved in, IEP PMID:17114575
- VTC4: acts upstream of or within, IMP PMID:19339506
- WRKY25: acts upstream of or within, IEP PMID:18839316
- WRKY33: acts upstream of or within, IEP PMID:18839316
- WRKY34: acts upstream of or within, IEP PMID:20643804
- WRKY41: acts upstream of or within negative effect, IMP PMID:37622245
- ZF1: acts upstream of or within, IEP PMID:10806347
- ZF3: acts upstream of or within, IEP PMID:10806347

Genes annotated directly: involved in, IEA (9):
LEA, ADA2B, AT1G49245, VRN1, RAB18, AT1G26660, AT4G38410, XERO1, AT1G03760

Genes annotated directly: involved in, IBA (6):
CPT cPT6 UCP3 AT5G58784 cPT4 AT2G23400

Shown not to apply (7):
- PCAP1 : involved in, IEP PMID:17264065
- RD20 : involved in, IEP PMID:10965948
- BAG6 (BCL-2-associated athanogene 6): involved in, IEP PMID:16636050
- SAG21 : involved in, IEP PMID:12172015
- AT5G21280 (hydroxyproline-rich glycoprotein family protein): involved in, IEP PMID:31250033
- BZIP24 (basic leucine zipper 24): involved in, IEP PMID:19248824
- AT5G36920 (uncharacterized protein): involved in, IEP PMID:25593351

Further genes annotated to more specific terms (81):
TAPX, Rap2.6L, DREB26, AT3G55580, RECQI1, AT5G05110, AT1G54380, AT4G39130, AT5G53820, AT3G02480, FLC, SWN, LEA18, FZF, AGL31, PYK10, FUM2, TFL2, SIZ1, DDF1, BAG7, MSRB3, BCB, LSM1B, MED32,
KIN2, CYS1, OLEO1, WOL, MAF3, VEL3, CP12-2, SWP, SWEET17, CLF, AKR2, GLR3.4, NAC062, ACD6, AT5G38760, VOZ1, VIP4, COR413-PM1, AT4G31420, AT3G61950, RECQ4A, RECQ4B, AT3G53770, OCT5, AT3G01570,
AT3G02790, BGLU21, AZI1, TTL, COR413IM1, AT2G23680, AT1G20823, COR314-TM2, OCT3, SCRM2, CAX1, SLD2, AT3G55160, LSM1A, FRO1, BGLU22, OLEO4, SAP10, AT2G46810, LEA3, AT1G06960, AT2G03850, MAF5, HK2, GN,
SLD1, FAB1, AGL19, SEX1, OLEO2, ECP63

GO term: response to cold
Any process that results in a change in state or activity of a cell or an organism (in terms of movement, secretion, enzyme production, gene expression, etc.) as a result of a cold stimulus, a temperature stimulus below the optimal temperature for that organism.
Identifier: GO:0009409
Parent terms: is a response to stress; is a response to temperature stimulus
Child terms with annotated genes: cold acclimation (72); vernalization response (17); response to freezing (27); cellular response to cold (40)
